GO term: miRNA binding
Species: Gallus gallus
Database: Gene Ontology annotations
Description: Binding to a microRNA, a 21-23 nucleotide RNA that is processed from a stem-loop RNA precursor (pre-miRNA) that is encoded within plant and animal genomes.
Identifier: GO:0035198
Synonyms: microRNA binding
Parent terms: is a regulatory RNA binding
Aspect: molecular function
Evidence codes: IBA biological aspect of ancestor; IEA electronic annotation; ISS sequence or structural similarity

Genes annotated directly (4):
- YBX1 (Y-box binding protein 1): enables, IEA; ISS
- A0A8V0YJ04: enables, IEA; IBA
- ZC3H7A (zinc finger CCCH-type containing 7A): enables, IEA; IBA
- TRIM71 (tripartite motif containing 71): enables, ISS; IBA; IEA

Genes annotated directly: enables, IEA (13):
- A0A8V0XY91
- ZC3H12A (zinc finger CCCH-type containing 12A)
- MATR3 (matrin 3)
- SOCS3 (suppressor of cytokine signaling 3)
- PUM2 (pumilio RNA binding family member 2)
- A0A8V0YYM3
- ZNF346 (zinc finger protein 346)
- FMR1 (Fragile X messenger ribonucleoprotein 1)
- RC3H1 (ring finger and CCCH-type domains 1)
- PNPT1 (polyribonucleotide nucleotidyltransferase 1)
- LIN28A (lin-28 homolog A)
- TARBP2 (TARBP2, RISC loading complex RNA binding subunit)
- ZCCHC6 (zinc finger CCHC-type containing 6)

Genes annotated directly: enables, IBA; IEA (5):
AGO1, AGO2, AGO3, AGO4, SPOUT1
